# Nfat5

Organism: Mus musculus (genes given as human orthologs)
Source: Harmonizome dataset JASPAR Predicted Mouse Transcription Factor Targets 2025
Set type: transcription factor
Association: target gene-transcription factor associations predicted using known transcription factor binding site motifs
Measurement: association by computational motif search

nuclear factor of activated T-cells 5, tonicity-responsive. The product of this gene is a member of the nuclear factors of activated T cells family of transcription factors. Proteins belonging to this family play a central role in inducible gene transcription during the immune response. This protein regulates gene expression induced by osmotic stress in mammalian cells. Unlike monomeric members of this protein family, this protein exists as a homodimer and forms stable dimers with DNA elements. Multiple transcript variants encoding different isoforms have been found for this gene. [provided by RefSeq, Jul 2008] (NCBI Entrez Gene Database, 10725)

Genes (2500):
SPIN2B, SYCP3, VN1R5, PRAMEF7, OR4C15, PRL, OR5P2, DEFA6, OR8K3, ZNF34, TAS2R14, SSX4B, OR8G5, CLDN34, AADACL4, OR4A16, SPOP, FBXW12, ALYREF, OR5B3, OR2AG2, EIF1AY, KRTAP4-3, KLRC1, MRGPRX1,
IFNA7, CHIA, OR2T5, OR4B1, RBMY1D, KRTAP4-5, TAS2R10, OR14A2, OR5H15, CISH, CSTA, OR14C36, MAGEB6, OAS1, SULT2A1, FPR2, KRTAP10-11, OR4C6, OR5AN1, KRTAP13-3, HSD3B1, ZNF429, RNASE3, SERPINB9, FAM9B,
TRIM5, TAS2R13, CWC22, OR7E24, SIRPB1, PRSS2, PCDHB5, CYP4F12, OR7G1, OR4X2, PCDHB4, SLCO1A2, MAGEA10, KLK1, ANG, OR7G2, OR7D4, OR10G9, GZMB, ZNF845, OR5AC2, MRPS17, OR2AJ1, OR7A17, LY6S,
MSANTD5, KLRB1, C1QTNF5, RASGRP3, OR4K15, CYP3A5, S100A9, MNDA, CD300LF, GBP6, IFNK, SERPINA3, CCL21, CDC5L, OR5L1, OR10A3, SH3BP2, OR7G3, STOX1, OR8D1, CLEC2D, OR2H1, PLSCR1, H4C15, OR10AG1,
AKR1B10, OR2AK2, H2BC13, POTEA, IFIT1B, RDH16, OR2Y1, OR5T2, ERVFRD-1, VN1R4, KIR2DL4, H2AB2, H2AL3, SLC38A1, DYNLT1, OR4D10, OR10Q1, NLRP9, OR8H3, LOC107987479, SERPINA1, SLC22A9, TMPRSS4, OR11H7, OR2W1,
DCUN1D1, CD200R1, OR4C16, APOL3, NLRP4, REG1B, ABCB1, HAVCR1, ZNF233, VWA5A, HBA2, NOM1, PCDHGA5, OR2A14, PCDHB16, ADH7, SPATA31F1, GSDMC, ZNF724, TCEAL6, OR4C46, DOT1L, UGT1A7, SERPINB3, PNKD,
DEGS1, PAQR5, OR5M9, CPA4, MRLN, SOX6, TFAP2D, OR4S2, OR1S2, WNT8A, OR3A1, PPP4R3C, ZNF775, PPP2R3C, LINC02268, UNC93A, OR8B3, H2BC4, SGK3, OR52R1, IL22, GBP2, ENTHD1, OR5P3, OR5M1,
OR9I1, ACOT1, BCL2A1, DGKB, CCDC93, CLTRN, OR56B1, PRNP, OR5K2, TTLL9, SMPDL3A, OR51B6, OR4C45, OR5B12, CCL27, OR8K5, TAAR8, CES1, OR6C76, OR52N2, OR5T3, PRR23B, CLEC4C, OR8D2, BPIFA1,
AGA, PTRH2, UBE2Z, OR8U3, ERMARD, DYNLT2, RGS18, SGO2, GSTM1, AARS1, DALRD3, SLCO6A1, IPCEF1, PHLPP1, OR10H2, PRDX5, DMTF1, ALDH1A1, OR11H6, PCDHA5, BCL7B, TECTA, LDLR, OR10D3, DNAH7,
TCP10L, SENP6, FUNDC1, OR5K4, PASD1, MBNL2, GAL3ST3, FAM171A1, NAT8, PDE9A, SELENOP, IDS, DEPTOR, CES2, NPW, RPS16, HSPE1, SLC28A2, GABRG1, ZZZ3, OR5D18, OR8U1, SERPINA2, GJA5, OR52E6,
CST3, ELP2, CDH18, OR9Q2, OR51V1, LRP12, APH1B, PCDHA4, SPPL2A, GJA8, VHL, NCBP1, TBXAS1, ESR1, FUNDC2, CNOT11, NR2F2, KDELR2, SPINK9, FNDC7, OR10A2, NLRP14, OTX2, SERPINB6, EXOC2,
KCNH8, AOC1, RETNLB, ABCA6, PEX2, NPR2, PSMD12, OR5D14, COPS3, DHFR, TAS2R42, PCDHB12, POM121, CYP4F2, OR10G2, FBXL15, CHST10, OR56A4, ARHGEF12, STK24, MMD2, SHC3, CYP4V2, E2F2, RERE,
ARMC3, SHROOM1, TRPC7, RNASE1, CFAP206, CYP2A7, SLC7A13, RORA, OR5M3, DNAJA4, C1R, SLC4A4, MROH2B, LOC112694756, NPHS1, POLR1A, SCARB2, CCL23, CYLC2, KLHL28, TOGARAM1, ANO2, OR4L1, GATAD1, CRISP3,
CBR1, ADH1B, OSTN, GLMN, VEGFD, LRGUK, MAP7D3, ITPKB, RPE65, OR2AP1, SPINK13, MSRB2, LCP2, OR2A1, SERPINB10, CD209, KITLG, BHMT, OR6C1, RAB35, CTNND1, MTCL3, STC1, SNW1, IRAG2,
NDUFA3, TCL1B, ZNF212, TAC4, ASAH2, PSEN1, ZAN, RIIAD1, SNRPD2, THNSL1, TXN2, RRM1, TMEM26, ZBTB7A, SEC14L2, OR5I1, DNAJC4, CNBD1, ARSJ, NEK9, RNASE10, QPCTL, DEFB132, CCR5, ARID1A,
CCR1, PDZD2, ZNF266, TTPA, SYNDIG1, MPZ, DNAJC5B, CFAP57, EBNA1BP2, LTBP3, PCDHA9, SIKE1, PSME2, ANTXRL, ZNF780A, RHEB, MRPS35, NUDT21, STAG2, PABIR2, ECI2, DPAGT1, A1CF, AP2S1, FEM1C,
ATP5MGL, OR1J4, CNGB3, CTAG1B, THSD4, OR9K2, CD69, NVL, EPPIN, TAS2R46, KRT33A, DYNLRB2, PTPRU, PPM1D, INTS9, KLB, ERCC1, CDHR4, OOSP1, BAAT, ACOT11, ARID5B, ODAD2, CTBS, KLKB1,
TEC, RAB38, FBL, ULK4, RNF220, NEIL3, PGAP1, ATP6V1G3, PROX1, DSCAM, OR2L13, TCAP, FAM236B, CLDN7, NRSN2, ARHGEF7, COL28A1, SSB, MS4A6A, ID2, CDK2AP1, ATG4A, MAP2K6, OR2V2, SCIMP,
H2AC4, CCZ1B, DOCK8, LRRC37A2, ZCCHC13, OR2D2, SLC25A15, CHCHD4, UGT3A2, OR4F17, SUPT20HL2, OR5V1, CCNB3, MYOT, RBKS, BABAM2, PRPS1L1, OR51Q1, TMEM215, CNTN6, OR6C6, BCL11B, CD1D, TRIM43B, PPP1R2B,
KCNMB3, TPTE, RBM4, BNIP2, TESPA1, METTL8, MYO1E, DCAF17, ZNF189, MRPL50, SMARCAD1, C8A, PPAN-P2RY11, MTG1, GRIN2B, GCM2, SULT1C4, NOL6, BDKRB1, SLFN11, EXPH5, KMO, NDFIP2, PLEKHG1, LRRTM3,
HEATR1, WDR24, PDS5B, PSME3, OR5F1, OR6C2, CACNA1E, NDUFAF4, FGF14, TPGS1, VIT, FAM107B, OR10AD1, CPT1B, CAV1, ADAM12, LCA5L, LMO3, ENTPD4, OR6A2, OLFML1, PDZD9, TTC23, GLRA2, MRPL11,
EFHC1, EIF4A3, NTRK3, TGIF2LY, DEFB107A, TM2D3, IL23R, CYLC1, FYTTD1, ABCC2, SLAMF9, FOXA1, RRAGB, VSIG2, MED13, FBF1, NASP, GRM1, KCNJ13, CEP72, TXNL4A, PPP1R14C, SEMA3E, RIBC1, DLC1,
IL17F, CKS1B, USP9Y, CDC34, SPATA46, AKAP11, MFN1, PRKD2, HOXD8, ATP13A1, RPL15, ZNF358, MAP3K19, FGD1, TMEM185A, IGDCC4, PRKD1, OR6C65, VSIG4, NUDT15, RBMX, ACKR4, TIGD4, RIMOC1, EMC2,
MYO15B, MGAM2, AMELX, PCDHB15, KDM6B, ADIPOR1, HCFC1, PIN4, FIS1, ADAM2, NUDT19, TARS2, NSUN7, CHGB, DCC, OR2T7, CYCS, ITGAD, JARID2, COLEC12, SRPX2, SREK1IP1, CLEC10A, ENY2, OR6B3,
RBMX2, FAM174A, PTGES2, IFI44, PTCHD4, OGFOD1, RNF7, PHF11, OR5D16, HACL2, ZNF121, ENKUR, PLA2G4C, SPATA31H1, TSTD2, SPATA16, OR6Y1, DKC1, IPO8, CYP27B1, OR56B2, OR5W2, RHOBTB2, PDGFRB, ANGPTL3,
XKRX, NEUROD6, VPS50, TENM4, MTCH2, ZFHX2, BBS4, ARHGEF6, CD34, BUB1B-PAK6, PCDHGB4, KHDC1L, DPH1, FLT4, LGALSL, HAO1, CCDC90B, MIA, TNFAIP3, H1-6, TCEA1, DEFB110, TCEAL1, TMEM62, RBM17,
OR5D3, KCNJ3, LRTM1, TM9SF4, OR6C3, TINAGL1, DMAC2, VMP1, CNTNAP2, TMEM45A, CALCRL, MYL6B, LDAH, SEC24C, IL3, TENM2, ELOF1, SLC44A4, FAM90A19, UBE2U, XIAP, MED31, ACSM5, SLCO1B1, DUSP10,
MGST1, UBL4A, ZNF260, OR52E4, POT1, SOX30, LAMA4, ST8SIA3, MAPK10, SCPEP1, OR6N2, ZMIZ1, SLC35E2B, LIPT1, PTGER2, C2CD4D, VCAM1, NIPSNAP3A, DRD3, ANKRD37, NIPAL2, MAGOHB, CCT6A, OR5K3, TC2N,
CD300C, AGTR2, TPP2, FMO4, VTA1, METAP1, PNLDC1, BRAF, ROBO2, TGFB3, HADH, CCDC181, FUZ, BSPH1, FOXO4, OR5C1, NCSTN, MRPL23, LY6L, DTNA, OR8A1, CDX4, RBM28, ENOX2, ARB2A,
ALDH1L2, PCDH10, OR4K2, GLYATL3, TMPRSS11A, SERPINB1, KERA, TRPV2, CCL8, NLRC4, ELMO2, RNF128, OTOL1, SLC16A4, OR8K1, ATP6V0D2, OR13A1, LOC124905743, LRRC8C-DT, GAPDH, CHGA, ONECUT1, LNX1, ATG16L1, SPTA1,
NAP1L1, DCAF8, ATG2A, TSPAN6, MOCOS, GPX8, PWWP3B, OR9H1, HTR1A, IRAK1BP1, CD226, DEFB130B, ATP8A1, PDE7B, SLC22A14, NT5E, GASK1A, CYP39A1, OR4C12, TBC1D19, GUF1, STK16, GLB1L, TPO, SCGB3A2,
TUBB, PZP, SOD3, PXDN, RARG, MEGF11, ZFP14, CFAP90, GABRB1, SLC60A2, CLEC9A, TMEM182, HOXB3, RPRD1A, GABRA4, TMEM275, PCDHA2, PMPCB, COX5B, EIF2AK2, ZNF496, XBP1, SMCO1, COL4A6, ZP3,
ASB9, ECHS1, CROT, CEP15, REPS1, MUSK, CCDC60, RCAN2, MTHFD2, HLA-DMB, LIPK, YPEL1, METTL1, BLVRA, PPARG, TSR1, MREG, CNIH1, FKBP7, HACD4, GSK3A, ETV3L, LGALS3, SLC9A5, BPNT1,
CA1, CCM2L, IMMP1L, TMBIM1, CHL1, PIK3C3, ADGRE1, SLAMF1, SOAT1, MSANTD4, EPS8, TEDDM1, ESRP1, ARPC3, RPGRIP1, FEZF2, TMEM200C, MZT1, CSPG5, ASCL3, OR10S1, CD3E, RNF138, TMEM156, PPP2R5A,
CRB1, CXCR5, OR56A3, LPA, NDUFC1, GULP1, FN1, MYBPC2, USP32, ADAM20, ATP2B4, ABHD14A, PDE3A, IGFBP5, SMN1, DDX3Y, FGGY, GDNF, TACR1, CPLANE2, MIPEP, LDB2, CHD6, DHRS7, DPP8,
PFKFB2, RDH13, EXTL1, TRIM38, THY1, COLEC11, EMID1, RNASEH1, TAGLN, SLC7A7, PLXNA3, KIF5A, RFTN2, IST1, LUM, STT3A, SLC38A11, IL31RA, USP39, FRMD7, PFKFB1, GIMAP5, ADGRB3, MARCKS, XPOT,
GLYAT, SPTLC3, TRIM45, LRIG3, LRRC38, CHCHD6, COPS2, TRDN, OTOGL, WDR77, RCAN1, GAREM2, DDX49, FTL, NKIRAS1, TMEM242, EBAG9, MYNN, G6PC3, CYTIP, CNGA4, RGS4, RUBCN, LAMC2, OR4F6,
MRPL45, HLA-DQB2, MYH3, SENP2, SMYD4, GKN1, H2BW1, KLRK1, ALX1, ETV3, TPH1, OR52N4, TEX19, SOWAHC, SEPTIN10, MIURF, ACAD10, OR9A2, IL16, PRP4K, CCDC158, E2F5, CD300LG, INS, OR8B4,
BTBD19, RPL35, FGFR1, CCR3, NTRK1, LPIN2, MLLT10, SLC38A2, LRRCC1, OR51M1, GXYLT2, SEC14L3, NEK4, ZNF280C, POSTN, AARD, ZFAND6, GALR2, ANKRD22, SLC48A1, OR13G1, CCL7, ELP3, SUMO1, DUSP21,
SMOX, TAF1A, NLRP10, C1S, GLIPR1L1, FOXN4, SULT6B1, TPK1, CSRP1, SPAG17, ZMYND15, KATNB1, OR1R1, CPB1, GALP, UBD, ARMCX1, SLC25A46, GBP4, GPA33, GP1BA, ZNF561, RTL8C, DCAF12, FYN,
TNFRSF10D, M6PR, SAMD12, UTY, INTS10, MAN2C1, PCDHGB1, NUF2, CD80, TM6SF1, CYB5B, OR8G3, OXCT1, TNFRSF11A, MRPL9, DMRTA1, TXNL4B, DHX38, IGIP, SPAG11A, PCDHB9, CHST1, NR1D1, VSNL1, FSD2,
KCNS3, THOC2, TOM1, LINGO4, PCDHGA11, TRPV1, NEK5, PRR32, DUS4L, COG5, CATSPERE, PCDHB7, SOFU1, NME8, PPEF1, USO1, TCF7L2, LRRTM4, PCDHB14, SLCO1C1, AADACL3, COL3A1, ZNF606, INTS2, MS4A10,
OR52P1, SFT2D1, HEATR3, TSSK4, KRTAP13-2, TMIGD1, CDH8, WDR1, ABI3BP, PRKAA1, TOMM7, TEKTL1, GARIN1A, HOPX, MEF2C, COPS8, OR5A2, DNAAF10, GIGYF2, SELENBP1, P2RY4, MRPS16, TMEM259, IFIT3, RBMXL3,
CEP152, NLGN1, PWWP3A, CFAP418, NOC3L, ADM2, IMPG2, CYP26A1, ADCK5, TSLP, BTNL9, STK11IP, POU3F1, TNS3, MRPL13, NIBAN3, RAB29, GRIK5, INPP4A, MAGED1, TRIQK, SASS6, MBLAC1, RAD18, RHOG,
PSRC1, CFAP58, FPGT-TNNI3K, CD247, PKLR, UCN3, ANXA2, ILF2, NOL3, CCN6, FAM156A, SMNDC1, ANXA5, DACH2, PSMG3, ATIC, HECA, SPINT4, D2HGDH, RAB3C, TECTB, PRKAR1A, PTPN1, FBXO3, OR10V1,
SWT1, MEDAG, TMEM106B, CRYBG3, MGME1, PARL, CD72, AMER3, CDKAL1, UBASH3B, CS, OPCML, IMPDH2, ACKR5, KRTAP11-1, TNFSF4, CNOT7, PARVA, OST4, FAM228A, SEC14L1, CNOT12, PCDHB3, PLPPR2, TMEM144,
GZMA, CATIP, HEPACAM2, SLC45A2, LDHA, MRGPRG, RWDD1, TAF8, ERGIC2, LASP1, COPA, SPATA31G1, LAMTOR3, PDHX, NEUROD4, GIMD1, GPHB5, PCDHGA9, CES3, RXYLT1, RBM27, INPP5K, KIF6, MRPL44, SND1,
IL22RA2, TDO2, DPH3, FDCSP, OXNAD1, RSPH3, TUB, PUS7L, SLAMF7, GPR156, OR4F15, GLP2R, CLEC1A, SERPINI2, USP8, NPLOC4, EXOSC4, TPST1, PDHA2, LY96, PRPF38A, ZNF488, XRN1, TNMD, BRMS1L,
EIF3I, TMEM234, PLA2G2A, DAGLB, PUSL1, ACAP3, MPDU1, HCN4, TENT4B, TCIM, LHX9, LYRM9, CBY2, PARM1, PDCD1LG2, TM4SF20, FA2H, SCN3A, PTGER4, ODF2L, PTPRZ1, COX7A2, MINDY4, VWA2, OR12D3,
PCDHB13, CALCOCO2, GALNT18, OR2L8, ATP7B, ARL13B, NRDE2, MFAP2, NAALADL1, RGN, RIMBP2, IL36G, TRIM2, MRPL4, POLR2K, CIMAP2, ZDHHC15, TAFA2, FYCO1, GRN, ATXN3, CYP2J2, CSNK2A2IP, SMYD5, VGLL1,
DNMT1, OR51F2, ADRA1B, IFFO1, PDSS1, IFNE, EPHA4, PYCR2, CDC42EP1, GPR18, OLR1, HSD17B10, RAB3B, RNASEK, CRISP2, MPG, SPAM1, MYMK, ZBTB24, YPEL5, OR8B12, SERPINC1, ACSM2B, STX12, AGR2,
ZNF800, MED7, SYCP2, SPRYD7, RAD51AP2, PLAG1, TMEM126A, PTCH2, GPR171, BSX, SNRPA, IVNS1ABP, ACBD6, N4BP2L2, DCAF8L1, CRIPTO3, SLC16A3, MUC1, NANOS3, HSPB6, SLC6A4, DDB2, ZBBX, OR5A1, ZNF892,
FBLN2, PSMB2, MMS22L, GRHL3, RCE1, COX17, PLK4, FLII, WDR70, CPXCR1, ZNF397, BTBD10, ATP6V0E2, WNT16, RPN2, CFAP54, RANGAP1, GID4, IZUMO1, PROSER3, ZNF436, TRMO, MAML3, ZNF274, OR7C2,
CD59, SPINT1, BBIP1, NTMT2, MROH9, GNB1, BTN3A1, PPT1, OR4K5, IMPA2, SLC12A6, TMEM139, NDUFA2, NHLRC3, CNTRL, PSMB6, SLITRK1, MND1, CFDP1, TAS2R7, SRSF11, SUMO2, PMP22, ZNF503, LHX8,
DUSP19, TXLNA, PAOX, IFT70B, RBM25, MAP3K15, SENP7, PRR18, MRFAP1L1, IL25, ECRG4, MPZL1, OR13F1, ASIC5, CIROP, OR5B2, GNA14, RNASE4, SH3KBP1, MYOF, R3HCC1, SEPSECS, OR1A2, RAMP2, TIRAP,
C1QTNF4, GTF2A1, VWCE, CD24, TNRC18, MST1R, CTNND2, AP3B1, VPS72, ABCB8, EVI5, TMEM70, VGLL2, AS3MT, ODAPH, TPPP3, PTOV1, ADAR, FMO1, LRRC19, ARHGEF5, TFAP2B, HEATR5B, CSNK2A3, USP49,
SDSL, DENND6A, AURKAIP1, FABP7, ITGAM, DNAJB2, GPNMB, DMRT3, KRTAP4-1, MYO1H, SEMA6A, PRRG1, PLB1, EEF1AKMT3, EIF2S2, ADAM8, PCDHGA1, GPRIN1, DLAT, FGFR1OP2, NUDT11, GDPD4, MEIG1, PNPO, C5,
ABITRAM, SPATA31D4, PSMD6, KRTAP8-1, EIF5, MTX1, ITM2C, PHF23, CMTM3, PHLPP2, SFXN3, CCNI, BICC1, CA13, PCDHGA10, CXADR, CARD6, PSEN2, CCDC73, ZBTB11, BCL2L12, OR9A4, MMACHC, CEACAM21, FBXO40,
UPF2, BORA, RBPJ, NAT10, KLHL8, ZBP1, ERAP1, TTLL6, ATP8A2, IL9, DDX59-AS1, NAIF1, UQCRC1, ZBTB32, DUSP28, GPR34, OSR1, OR52J3, TANK, PCNX4, PCDHGA6, OR2T1, HAUS1, FOSL2, ATP5F1A,
CTSO, SF3B5, POLG2, CHAC2, USP6NL, ADCYAP1, MPHOSPH9, MTRFR, ZNF345, CHRM2, KCNK18, PALM2AKAP2, PTER, PPFIA1, CIMAP1C, CNIH4, GC, SCART1, OR52A5, DNMT3B, RCC1, STRC, TNF, SGPP2, ZFP92,
ABHD14B, CCDC91, MTLN, ITCH, MOB1A, ZNF112, NMT1, DCAKD, NSFL1C, ZKSCAN4, TKT, SLC25A14, PITPNM1, ADGRG2, HNRNPA1, CYYR1, NUTF2, SLC10A1, CAPZA1, FRK, TRIB2, CASP2, ACOT9, YWHAG, IRX4,
ISG15, TGM1, DMAC1, SNX33, CDH19, TAGAP, CHORDC1, RPL7L1, HYAL4, FAM3B, STYX, PSMA7, SLC9A7, SLC15A2, RAB1B, SORT1, SLC9A9, IKZF2, PACRG, PRKN, CDC23, SPRY4, URAD, FAM246A, MCTP1,
FAM181B, BBS5, SIPA1, IL6, CCDC190, CFAP276, ABCB5, MAPT, ATP5F1E, TTC33, TOP1MT, TIGD2, MMP13, CYP7A1, MMP1, PIGU, SKA3, MRPL57, RPN1, RIPOR3, RDH11, CYB5R4, TSPAN12, PPIL2, PCDHA10,
SMC5, TMPPE, GLB1, STX8, WDR18, MEIS2, SLC25A38, PCDHA13, LRRIQ4, RILPL2, IL11RA, TREML1, PTGFRN, ZNF329, OR2A25, RNF19A, LMBRD1, MPRIP, FSTL5, OMG, CHAMP1, CIMAP1D, ZNF532, KCTD5, THBS1,
WNK3, PLSCR4, AMPH, ARL13A, SLPI, XYLT1, TGM4, LRRC27, RAB27A, OAS2, TLDC2, GAST, CFAP91, ZNF286A, SPG11, PHYHIPL, HLA-DRA, MAGEC3, CORT, DNAAF6, SULT1B1, CACNA1C, FABP2, TSHZ1, LY86,
SCGN, FAM217A, ILDR1, C4A, MYO9A, SENP8, IRF5, SEC63, CPVL, SPRY2, OR5AL1, NEDD1, ARAP1, MRPS25, ATG4B, DTD1, STAT4, RNASE6, SDF2, TSC1, P4HTM, PSMF1, CAPNS2, TIGAR, ZDHHC9,
ARF4, GPX6, STXBP5, NABP1, GRK4, TPCN2, MYCBP, TRPC1, OTOP1, SCT, MYL1, CCDC78, CASR, GALK2, OR1J1, FABP12, FBXL4, TMEM63C, KDM4C, TAAR1, CYTH2, CD3D, UBAC2, ANGPT1, MPPE1,
CAPN10, SLC36A3, NANP, NINL, RBM12B, ERC2, SETX, EREG, CFAP157, VPS53, NDUFA9, SRFBP1, TLCD3A, HERC2, XPA, MRPL55, OMD, CBLN2, PHOX2B, SPOCK3, NONO, TMEFF2, PRX, TEX47, CCDC70,
COPE, PSMB1, PPP1R14A, NOX3, TBP, ING4, RABEP1, CDC27, GKAP1, PTGIR, KRTAP5-11, QRFPR, UROC1, PDGFA, RSPH6A, NFIB, B3GALT2, PPTC7, CXCL10, FGF7, MAGEB5, HMOX1, ZBTB3, IL18R1, HAO2,
MDM4, NAALAD2, CALCOCO1, CDH13, PIGBOS1, TEX50, ISCA1, RSU1, KIRREL2, SYNPO2, JUND, TMEM116, PRSS21, SKA1, GCM1, RUVBL2, OR4C11, FER1L6, FAM151B, CABCOCO1, DYNC2H1, DCUN1D5, CD83, TMEM67, OR11A1,
CSAD, FASLG, PHB1, CRHR2, ERCC4, ANO7, IL10, UBL3, MED19, TIMM13, PACRGL, L3MBTL2, OTC, SPECC1, SNRK, ATOSA, STX18, DIPK2B, ATAD1, CRISPLD1, OR4N5, PGLYRP3, ZBTB34, TAS2R3, DPEP2,
DMD, CLCA4, RERGL, LRRC49, NBDY, SNX30, MYT1L, TRMT112, RHOBTB1, POU2AF3, COX7B2, FMNL3, NPTN, CMTM2, CAPN6, IFT80, FAM178B, POU1F1, CCDC28A, LIPC, MMP3, HADHA, FXYD4, ANKRD40CL, MIB1,
CENPQ, PSMD5, DCX, RELN, PTGS2, ATPAF1, ARHGAP19, ASPDH, FAM186B, MSGN1, FBXL7, SLC7A2, ACSF2, MRPL15, OR4D11, SSR2, PARN, LRRIQ3, FPGT, OR2A12, MARCHF10, KDM4D, CWC15, WEE2, CHCHD2,
TESK1, MIDEAS, SPHK2, OR52H1, DNASE2B, PCDHGC3, HBQ1, TBC1D8B, ZG16, SMC1A, AANAT, OR4C5, BCL10, AFDN, H3C13, DUSP12, WDR75, FSTL4, TAFA5, KBTBD6, ZNF740, TAL1, SPINK6, SVBP, COQ4,
SCAF1, SIX5, TSTD1, TYW2, TMEM52B, GOLM1, SLC24A4, TMEM39A, PLP2, CPA2, TSC22D2, RPAP2, ITIH6, AKAP7, RFLNB, PHC1, ZKSCAN1, KANTR, MED24, RNF39, NAA10, TRAM1L1, UHMK1, PCDHGC5, TBC1D24,
APOO, RGCC, PARD3B, OR2J2, ITGA2, COL27A1, PFKL, NMT2, PPM1H, WWC2, KLHL40, SLC28A1, TCF15, ORAI3, ADAM18, OR52E2, H2AC20, TSPAN13, OBP2B, GPR143, CLRN2, PDE6C, SLC25A17, POGLUT1, RMC1,
BRDT, IL36RN, LYRM2, GCNT1, ZIK1, TMUB2, ATXN1L, DSC3, SLC5A2, SOSTDC1, ABL1, AKR1A1, CENPA, KLHL21, BAHD1, FCHSD2, PAX1, TRIM26, LRRC10, AK4, TARDBP, FAM161A, FCRLA, FTSJ3, ISY1-RAB43,
PSMC5, DAW1, IL15, LMBRD2, CNOT6L, ALDH7A1, SLC17A7, ACSM1, ARMCX4, FHIT, AGPAT5, SH3GL3, LRRC66, RBM41, THBS3, PIP4P2, CLRN1, NLRP3, RTEL1, ARHGAP18, ZMYM1, CD177, C4BPA, GABRA6, IRAK4,
NTPCR, IL17RB, TTC23L, IL13, MS4A8, TRMT13, CALB1, MAPRE2, IL20RB, TBC1D21, DSPP, TJP2, CRLF2, SLC1A3, TNFRSF25, MICU3, FBXL14, SLC15A4, DEFB113, PLOD1, LGR4, PER1, SWI5, SNX7, BEX4,
ACTL6B, CWF19L1, HNRNPC, STON2, BCAS1, OR10G6, HNRNPH2, ALPK2, SLC12A8, CBX8, MS4A12, SEC16A, CUL2, ANTXR1, WDFY1, GTF2A2, WARS2, CUL4B, OR2A2, BCL9L, NLK, IGF2R, SCN9A, LONP1, AGBL5,
RNASEL, PMEL, FLG, HCCS, SFRP4, DES, MICA, LRPPRC, TMEM216, AADACL2, HGH1, DPEP3, ZNF174, RHOT1, GALNT11, SHISA2, TMEM100, ZBTB22, TAPBP, ENTPD1, S100A11, GABRE, TBC1D9, SHB, MYRFL,
CTSS, ZNHIT3, PXYLP1, UBA2, WDR49, DFFA, PPT2, PHKG1, ZSCAN18, PIP4K2B, NLRP1, SLIT3, KCTD18, TCTN1, AMIGO1, TERF2, DPY19L1, OR11G2, TNFSF15, GGT5, CFB, SERPINB12, DUSP16, GLYR1, NOCT,
ZGLP1, TNNT3, L1TD1, CCR5AS, CSHL1, SFTPD, OR8J3, COPZ1, CHRNA9, C1QTNF2, ASB11, CAPN3, SMIM29, MARCHF4, POM121L12, METTL9, TBCC, TRAPPC11, DNAJC24, SSU72, RWDD4, MALRD1, CYP2E1, ATP5MJ, NKAIN1,
SNAPC5, CATSPERT, RSBN1, ARMCX5, GPRASP1, TIMM10, DDI1, SLC38A7, TCAF1, IFT22, UBE2V2, CNGA2, POU3F4, LEFTY1, IL21, DNAJC8, MT4, PEBP4, MTIF2, OR52I1, KRTDAP, LAMP5, EVI2A, DENR, CHEK1,
CHMP1B, AMACR, CERS2, SP4, SUSD1, PIK3R2, REM2, DYNLT2B, TMT1A, PRR11, BROX, LARP1B, DDX60, MAP9, ENAM, DEPDC1, DAPL1, IMPACT, RAB33B, TOMM40L, UMOD, ADIPOQ, GIPC3, RIOK2, MTMR7,
SEMA4F, LIN9, IRGC, TBC1D22B, OTOR, TMEM217B, PCDHA8, NFKBIL1, SLC39A3, GDPD2, FAIM, KDM5D, NUDT1, CXCR1, PHLDB2, STMN4, FTH1, PAQR8, FAM81A, P3H3, DHCR24, SMIM22, OVCH2, TTC3, PHKA2,
CSNK1G1, FAM53C, FANCD2OS, ALDH9A1, SMARCE1, SPAG1, PCDHGA3, CCNT1, SPMIP11, ID4, DUSP13A, OR10G3, HOXA2, TEX13B, MRPL1, NCK2, ATP13A4, GGA1, MS4A4E, RALB, PIK3C2G, GTF3C2, JPH4, NPY1R, HOXD4,
HOXD3, DNAJC13, ADAMTS13, RAMAC, POLK, CACNB3, TLR8, PCDH8, RTL4, SNX27, VXN, ANKRD55, CCDC148, SLC9A2, SPMIP3, NPRL3, CEP44, PDAP1, B3GAT3, MOGAT1, CRABP1, UFSP2, CCL3, CFAP96, RAP2C,
SLC26A7, SLC9B2, MSMO1, CAP1, TGIF1, POU5F2, TRIP10, SLC35A2, CYP4F8, FNDC11, SLC25A33, FBXL5, OR10C1, CCN4, HTATSF1, H3Y2, MAP3K11, PCNX3, NFRKB, FHL5, ZNF574, KCNK6, MORC2, CYP7B1, STXBP1,
DLX6, CYFIP1, NPAS2, HEXIM1, CDK14, CEPT1, DRAM2, XRCC4, MCRS1, NRXN2, CIB3, LZTS1, MRPL37, HIKESHI, BCL2, ATP1A2, PGBD5, SPATA24, CHERP, ADAM29, ZEB2, RAET1G, VPS33A, PRRX1, PTBP2,
TLK2, CLEC4M, SEC22B, TMEM97, SH3PXD2A, ZC3H7B, GSDMD, TBC1D20, ERLIN2, MYLK3, NUP35, OR51F1, KATNA1, SRGAP1, SEMA4A, DNAI3, LRP2, ADHFE1, MFSD8, ABHD18, IGF2BP1, ANO5, SLC17A1, BRWD3, LYNX1,
PRRG2, SLC13A1, RASSF2, PPFIA2, NHSL2, GRIN3B, TGDS, NPAS3, METTL17, UBXN2B, FAM120C, MSH4, FMO3, ITGA2B, RPRD2, KRTAP5-2, RFK, GCLM, CIAPIN1, PGK2, RAD21L1, ACOX1, KIF4A, SDAD1, UNC119,
DCPS, COPG1, PHF24, SVOP, ZNF385B, KCNH5, RICTOR, B4GAT1, TAS2R41, SLC45A3, PSME1, TTC21B, MIS18A, PARP11, RSPO3, FCER1A, NANS, SLC8A1, GIMAP6, SLC17A3, RBPMS2, TGFBRAP1, PINX1, PLS3, ERLIN1,
OSR2, DARS1, NR1D2, RGSL1, EDEM3, UGP2, LRRC40, NME5, RD3L, UEVLD, P2RY6, NRDC, TMEM161A, PDE4B, DMKN, PNLIPRP1, DPM2, ZNF362, PPCS, MPP7, TBX20, SAXO2, MPEG1, SPATC1, TBCEL,
SRP9, ST6GALNAC3, CTSW, TAF5, ZCCHC7, ASZ1, FIBIN, KANSL1, WASH8P, PHKB, ACADS, ITFG1, TLR9, ECM2, TBC1D5, EPB42, MAGEB2, PPFIBP2, CCIN, PPOX, AFG1L, ZC3H12B, WLS, CELA3A, ZNF282,
PRRC1, SPATA6, TACR3, ADGRG1, HID1, FHIP1A, ADAM23, SYN3, OSMR, MSH3, DUSP22, CALHM6, YWHAB, CRYBA2, COPS6, TMEM108, TRIM28, SYTL3, MSANTD2, MACC1, RFX6, DPF2, BRSK2, SYSRN, CIMAP1B,
PSMD10, PNO1, NIT1, MMP12, PFDN2, TIMM9, TRIM66, GABARAPL1, KIAA0586, ITGAL, PBDC1, GMNN, SORL1, PPM1A, GPATCH11, GRIK1, OLFM4, CLDN5, TOX4, TRMT1L, DIPK1C, GUCA1ANB-GUCA1A, CRX, RTCA, CCDC17,
GTSF1, RAI14, GLT8D2, RAB5C, TRAPPC13, CDCA7L, SPESP1, PGLYRP1, OR6S1, SHLD3, CIMIP3, CKAP5, APOH, NT5M, LGR6, ZBTB37, NAA16, VIPAS39, PREX2, HMGN3, GPR160, POLR1H, ELP4, SGIP1, SORD,
TOMM20L, CRBN, SCN4A, PHF8, GABRQ, FZD9, TMPRSS15, ABRACL, KARS1, PLPPR5, ALDH6A1, FOLR2, EFCAB10, LIG4, ABHD13, STAT5A, SEMG2, OXT, EVA1C, DHTKD1, NUDCD1, SUCLA2, CD79B, EXTL3, STARD4,
SREBF1, MXD3, HLA-DRB5, DLL4, IYD, ACP4, LKAAEAR1, SLC39A6, MTERF1, GPM6A, ASCL1, CD22, SULT1C3, SESN3, ETV2, TAS2R1, DNAJC5G, SYPL1, MSLN, NDUFB2, ATOH7, FAM167A, SGK1, PLN, CMKLR2

Link: https://ncbi.nlm.nih.gov/gene/54446
